Organism: Homo sapiens
Source: Enrichr library Rummagene signatures
Set type: gene sets mined from supplementary tables of open-access papers
Resource: https://rummagene.com/

Labelled up (28):
- POLR1H (RNA polymerase I subunit H)
- MST1L (macrophage stimulating 1 like (pseudogene))
- LAMB3 (laminin subunit beta 3)
- CLDN7 (claudin 7)
- MPL (MPL proto-oncogene, thrombopoietin receptor)
- CARD14 (caspase recruitment domain family member 14)
- MPC1 (mitochondrial pyruvate carrier 1)
- SLC13A5 (solute carrier family 13 member 5)
- GSTP1 (glutathione S-transferase pi 1)
- MT2A (metallothionein 2A)
- PIGR (polymeric immunoglobulin receptor)
- CCL24 (C-C motif chemokine ligand 24)
- FHIT (fragile histidine triad diadenosine triphosphatase)
- LYZ (lysozyme)
- JAG2 (jagged canonical Notch ligand 2)
- MX1 (MX dynamin like GTPase 1)
- LGALS4 (galectin 4)
- LBP (lipopolysaccharide binding protein)
- MT1X (metallothionein 1X)
- MX2 (MX dynamin like GTPase 2)
- MST1 (macrophage stimulating 1)
- ANKRD1 (ankyrin repeat domain 1)
- ECEL1 (endothelin converting enzyme like 1)
- DMBT1 (deleted in malignant brain tumors 1)
- INHBE (inhibin subunit beta E)
- CCN1 (cellular communication network factor 1)
- XBP1 (X-box binding protein 1)
- SERPINA3 (serpin family A member 3)

Set: PMC2949829-1746-6148-6-44-S1.XLS-IM Vs All CTR-Genes Up-Regulated In IM Treated Animals Compared Versus All Controls All CTR
Study: PMC2949829
